# L-serine biosynthetic process

Organism: Homo sapiens
Source: miEAA, miRPathDB GO Biological process mature

microRNAs (1):
hsa-miR-145-5p
